Disease: bilateral optic nerve hypoplasia
Species: Mus musculus
Database: Alliance of Genome Resources disease annotations
Description: An optic nerve disease characterized by isolated optic nerve hypoplasia or aplasia that has material basis in heterozygous mutation in the PAX6 gene on chromosome 11p13.
Identifier: DOID:0111531
Synonyms: familial bilateral optic nerve hypoplasia; ISOLATED OPTIC NERVE HYPOPLASIA; isolated optic nerve hypoplasia/aplasia; ONH
Parent terms: is a autosomal dominant disease; is a septooptic dysplasia; is a optic nerve disease
Evidence codes: IEA electronic annotation

Associated genes (1):
- Pax6 (paired box 6): implicated via orthology, IEA based on PAX6 (Hsa)
